Relations of Homo sapiens FAM153CP in curated interaction databases, through Pathway Commons

FAM153CP interacts with ANKRD13A (BioGRID) [PMID 33961781]; ANKRD13D (BioGRID) [PMID 33961781]; ARMT1 (BioGRID) [PMID 33961781]; CAMK1 (BioGRID) [PMID 33961781]; DSG4 (BioGRID) [PMID 33961781]; FAM153A (BioGRID) [PMID 33961781]; FAM153B (BioGRID) [PMID 28514442]; MAP1A (BioGRID) [PMID 33961781].